Organism: Mus musculus
Source: Alliance of Genome Resources curated wild-type expression
Aspect: anatomical structure

Genes expressed here (314):
- Eya1: (TS17, RNA in situ) PMID:19235731
- Wnt10a: (TS17, RNA in situ) PMID:35831952
- Dpp6: (TS18, RNA in situ) PMID:20817268
- Wnt9b: (TS15, RNA in situ) PMID:35831952; (TS17, RNA in situ) PMID:35831952
- Hand2os1: (TS17, RNA in situ) PMID:20016822
- Bmp7: (TS17, RNA in situ) PMID:15936012
- Adh7: (TS15, RNA in situ) PMID:8621625
- Alx3: (TS17, RNA in situ) PMID:11641221; (TS17, RNA in situ) PMID:19414008; 1 more
- Lgr5: (TS17, RNA in situ) PMID:32457899
- Chmp6: (TS17, RNA in situ) PMID:37573008
- Prkar2a: (TS17, RNA in situ) PMID:24755349
- Lmf1 (lipase maturation factor 1): (TS15, RNA in situ) PMID:25302068
- Pth1r: (TS15, RNA in situ) PMID:24780627
- Tgfbr2: (TS14, RT-PCR) PMID:10446266; (TS16, RT-PCR) PMID:10446266; 3 more
- Zmiz2: (TS17, RNA in situ) PMID:18053775
- Cyp26c1: (TS15, RNA in situ) PMID:12915310
- Scarb1: (TS17, RT-PCR) PMID:33013468
- Wnt2b: (TS15, RNA in situ) PMID:35831952
- Pitx1: (TS17, RNA in situ) PMID:12086465; (TS17, RNA in situ) PMID:9186059; 8 more
- Lgr6: (TS17, RNA in situ) PMID:32457899
- Des: (TS15, RNA in situ) PMID:39716593
- Ntf3: (TS17, knock-in reporter) PMID:8922422
- Grb10 (growth factor receptor bound protein 10): (TS17, RNA in situ) PMID:12533789
- Vps25: (TS17, RNA in situ) PMID:37573008
- Cndp2: (TS17, RNA in situ) PMID:12533789
- Fzd8: (TS15, RNA in situ) PMID:35831952; (TS17, RNA in situ) PMID:35831952
- Pdcd6ip: (TS17, RNA in situ) PMID:37573008
- Wnt4: (TS17, RNA in situ) PMID:35831952; (TS15, RNA in situ) PMID:35831952
- Cnbp: (TS16, RNA in situ) PMID:12706888
- Tgfa: (TS14, RT-PCR) PMID:8476349; (TS16, RT-PCR) PMID:8476349
- Msx1: (TS17, RNA in situ) PMID:12086465; (TS17, RNA in situ) PMID:16960803; 7 more
- Rgs5: (TS17, RNA in situ) PMID:20016822
- Nras: (TS17, RT-PCR) PMID:11461004
- Nr2f2: (TS16, RNA in situ) PMID:7708064
- Mycn: (TS15, RNA in situ) PMID:1459449
- Slc19a1: (TS14, immunohistochemistry) PMID:12887734; (TS15, immunohistochemistry) PMID:12887734; 2 more
- Ano1: (TS17, RNA in situ) PMID:19059364
- Memo1 (mediator of cell motility 1): (TS17, RNA in situ) PMID:26746790
- Zmiz1: (TS17, RNA in situ) PMID:18053775
- Vegfd: (TS17, RNA in situ) PMID:9622638
- Cdk4: (TS17, RNA in situ) PMID:12533789
- Myo1b: (TS17, RT-PCR) PMID:33013468
- Osr2: (TS17, RNA in situ) PMID:11520675
- Nr2f1: (TS16, RNA in situ) PMID:7708064
- Rapgef5: (TS15, RNA in situ) PMID:31163262
- Gli2: (TS18, RNA in situ) PMID:22178118; (TS17, western) PMID:33006313; 1 more
- Eya4: (TS17, RNA in situ) PMID:9887327
- Snx3: (TS15, RNA in situ) PMID:20817026
- Foxl2: (TS17, RNA in situ) PMID:24565867
- Prkar1a: (TS17, RNA in situ) PMID:24755349
- Pclaf: (TS17, RNA in situ) PMID:16815099
- Wfdc1: (TS17, RNA in situ) PMID:39947419; (TS15, RNA in situ) PMID:39947419
- Cdca4: (TS17, RNA in situ) PMID:16546331
- Tfap2a: (TS17, RNA in situ) PMID:7525178
- Epha7: (TS15, RNA in situ) PMID:11403717
- Vps36: (TS17, RNA in situ) PMID:37573008
- Prrx2: (TS17, RNA in situ) PMID:9882503; (TS17, RNA in situ) PMID:1680375; 2 more
- Robo1: (TS17, RNA in situ) PMID:10433822
- Mif: (TS17, RNA in situ) PMID:10473131
- Ephb2: (TS15, RNA in situ) PMID:11403717
- Nsun6: (TS15, RNA in situ) PMID:23816522
- Ran: (TS15, RNA in situ) PMID:11900983; (TS16, RNA in situ) PMID:11900983; 1 more
- Igdcc3: (TS17, RNA in situ) PMID:12533789
- Nsun7: (TS15, RNA in situ) PMID:23816522
- Arhgap29: (TS17, RNA in situ) PMID:23008150
- Ehd1 (EH-domain containing 1): (TS17, RNA in situ) PMID:10395801
- Edn3: (TS17, RNA in situ) PMID:25772936; (TS15, RT-PCR) PMID:36637912
- Timp2: (TS18, RT-PCR) PMID:9108368; (TS16, RT-PCR) PMID:9108368; 1 more
- Osr1: (TS18, knock-in reporter) PMID:28724605; (TS17, RNA in situ) PMID:11520675
- Barx1: (TS17, RNA in situ) PMID:18572160; (TS17, RNA in situ) PMID:24780627; 5 more
- Smo: (TS18, RNA in situ) PMID:21859383
- Gpc1: (TS17, RNA in situ) PMID:17107664
- Wnt8a: (TS17, RNA in situ) PMID:35831952
- Zfp24: (TS15, RNA in situ) PMID:18096443
- Lzts2: (TS15, RNA in situ) PMID:21949185
- Ddx1: (TS17, RNA in situ) PMID:12533789
- Maged2: (TS17, RNA in situ) PMID:12533789
- Enpp2 (ectonucleotide pyrophosphatase/phosphodiesterase 2): (TS17, RNA in situ) PMID:10473125
- En2: (TS16, immunohistochemistry) PMID:11804784; (TS16, RNA in situ) PMID:11804784
- Ephb4: (TS15, RNA in situ) PMID:11403717
- Limd1: (TS17, RNA in situ) PMID:12533789
- Crim1: (TS18, RNA in situ) PMID:10642437
- Chmp4b: (TS17, RNA in situ) PMID:37573008
- Trp63: (TS18, RNA in situ) PMID:18586087; (TS16, RNA in situ) PMID:18586087
- Lrba: (TS17, RNA in situ) PMID:20016822
- Id1: (TS17, RNA in situ) PMID:1361374; (TS18, RNA in situ) PMID:8405673; 1 more
- Ptch1: (TS17, RNA in situ) PMID:8595881; (TS18, RNA in situ) PMID:10340755; 1 more
- Kctd11: (TS16, RNA in situ) PMID:12186855
- Plod2: (TS15, RNA in situ) PMID:16996725
- Cited1: (TS17, RNA in situ) PMID:24780627
- Nkx3-2: (TS17, RNA in situ) PMID:9256352
- Mbnl3 (muscleblind like splicing factor 3): (TS15, RNA in situ) PMID:12915312
- Itm2a (integral membrane protein 2A): (TS17, RT-PCR) PMID:11461004
- Dusp6: (TS14, RNA in situ) PMID:11960712; (TS17, RNA in situ) PMID:12128234
- Snai1: (TS17, RNA in situ) PMID:1483390
- Fzd1: (TS17, RNA in situ) PMID:35831952; (TS15, RNA in situ) PMID:35831952
- Cdkn1c: (TS17, RNA in situ) PMID:12533789
- Plod1: (TS15, RNA in situ) PMID:16996725
- Pax9: (TS18, RNA in situ) PMID:9729491; (TS17, RNA in situ) PMID:11641221
- Hspa8: (TS17, RT-PCR) PMID:11461004
- Tbx2: (TS17, RNA in situ) PMID:11726608; (TS17, RNA in situ) PMID:18534921
- Ahnak: (TS17, RNA in situ) PMID:11284963
- Pantr1: (TS17, RNA in situ) PMID:20016822
- Mbnl1: (TS15, RNA in situ) PMID:12915312
- Fzd3: (TS15, RNA in situ) PMID:35831952; (TS17, RNA in situ) PMID:35831952
- Spry2: (TS15, RNA in situ) PMID:17693063
- Shox2: (TS18, RNA in situ) PMID:9466998
- Cct3: (TS17, RNA in situ) PMID:15703188
- Dhodh: (TS17, RNA in situ) PMID:22692683
- Ybx1 (Y box protein 1): (TS17, RNA in situ) PMID:12533789
- Wnt3a (WNT family member 3A): (TS15, RNA in situ) PMID:35831952
- Tro: (TS17, RNA in situ) PMID:12533789
- Tmsb10: (TS17, RT-PCR) PMID:24623079
- Tead3: (TS15, RNA in situ) PMID:11437454; (TS17, RNA in situ) PMID:11437454
- Ephb1: (TS15, RNA in situ) PMID:11403717
- Gpc3: (TS15, RNA in situ) PMID:39716593; (TS17, RNA in situ) PMID:17107664
- Cux2: (TS17, RNA in situ) PMID:12971989
- Rap2c: (TS17, RNA in situ) PMID:24780627; (TS15, RNA in situ) PMID:24780627
- Egf: (TS15, RT-PCR) PMID:1898268; (TS17, RT-PCR) PMID:1898268
- Zfp462 (zinc finger protein 462): (TS15, RNA in situ) PMID:17353115
- Wnt16: (TS15, RNA in situ) PMID:35831952
- Cad: (TS17, RNA in situ) PMID:22692683
- Timp1 (tissue inhibitor of metalloproteinase 1): (TS16, RT-PCR) PMID:9108368; (TS14, RT-PCR) PMID:9108368; 1 more
- Gpc6: (TS17, RNA in situ) PMID:17107664
- Lhx8: (TS17, RNA in situ) PMID:25190800; (TS17, RNA in situ) PMID:19414008; 1 more
- Cyp26a1: (TS17, RNA in situ) PMID:10354487
- Eaf2: (TS18, RNA in situ) PMID:14517999
- Rarb: (TS17, RNA in situ) PMID:1966045
- Fgfr1: (TS15, RT-PCR) PMID:42082091; (TS17, RNA in situ) PMID:1667382; 1 more
- Dusp9: (TS16, RNA in situ) PMID:11988087
- Paxip1: (TS17, RNA in situ) PMID:12533789
- Umps: (TS17, RNA in situ) PMID:22692683
- Wnt11: (TS17, RNA in situ) PMID:35831952
- Lpar4: (TS17, RNA in situ) PMID:20713964
- Bambi: (TS15, RNA in situ) PMID:39716593; (TS17, RNA in situ) PMID:11165491
- Ddx21: (TS17, RNA in situ) PMID:12533789
- Kif11: (TS17, knock-in reporter) PMID:18474226
- Epha2: (TS15, RNA in situ) PMID:11403717; (TS17, immunohistochemistry) PMID:8183555; 1 more
- Tcf7l1: (TS17, RNA in situ) PMID:19303461; (TS15, RNA in situ) PMID:19303461
- Podxl: (TS15, immunohistochemistry) PMID:15701716
- Mmp2: (TS14, RT-PCR) PMID:9108368; (TS18, RT-PCR) PMID:9108368; 1 more
- Lgr4 (leucine-rich repeat-containing G protein-coupled receptor 4): (TS17, RNA in situ) PMID:32457899
- Myf5: (TS16, RNA in situ) PMID:1652425
- Gpc4: (TS17, RNA in situ) PMID:17107664; (TS17, RNA in situ) PMID:15830372
- Phactr4: (TS17, RT-PCR) PMID:33013468
- Epha4: (TS15, RNA in situ) PMID:11403717
- Gga2: (TS17, RNA in situ) PMID:12533789
- Fgfr2: (TS15, RT-PCR) PMID:42082091; (TS17, RT-PCR) PMID:42082091; 1 more
- Fancc: (TS16, RNA in situ) PMID:8789444
- Cfdp1: (TS16, immunohistochemistry) PMID:10415329
- Foxn2: (TS18, RNA in situ) PMID:12351180
- Tcf7l2: (TS15, RNA in situ) PMID:19303461; (TS17, RNA in situ) PMID:19303461
- Twist1: (TS17, RNA in situ) PMID:8573722; (TS17, RNA in situ) PMID:15306564; 1 more
- Satb2: (TS17, RNA in situ) PMID:16960803
- Nrp1: (TS17, RNA in situ) PMID:11231073
- Six1: (TS17, RNA in situ) PMID:7720577
- Ihh: (TS17, RT-PCR) PMID:8937649; (TS15, RT-PCR) PMID:8937649
- Ctnnb1: (TS17, RNA in situ) PMID:19303461; (TS15, RNA in situ) PMID:19303461
- Zbtb7a: (TS16, RNA in situ) PMID:9927193
- Chmp2a: (TS17, RNA in situ) PMID:37573008
- Slain2: (TS17, RT-PCR) PMID:33013468
- Peg10 (paternally expressed 10): (TS17, RNA in situ) PMID:12533789
- Gpc2: (TS17, RNA in situ) PMID:17107664
- Nav2: (TS15, RNA in situ) PMID:15158073
- B3gnt5: (TS18, RNA in situ) PMID:11384981
- Wnt10b: (TS18, RNA in situ) PMID:9769173; (TS15, RNA in situ) PMID:35831952
- Larp1: (TS17, RNA in situ) PMID:10878606
- Pias2: (TS17, RNA in situ) PMID:9256341
- Cks1b: (TS17, RNA in situ) PMID:12533789
- Isl1 (ISL1 transcription factor, LIM/homeodomain): (TS15, RNA in situ) PMID:29197504
- Vps4a: (TS17, RNA in situ) PMID:37573008
- Set (SET nuclear proto-oncogene): (TS17, RT-PCR) PMID:11461004
- Sema3c: (TS17, RNA in situ) PMID:11231073
- Prtg: (TS17, RT-PCR) PMID:11461004
- Mmp10: (TS14, RNA in situ) PMID:9108368; (TS16, RNA in situ) PMID:9108368; 1 more
- Mid1: (TS17, RNA in situ) PMID:9354791
- Nsun2: (TS15, RNA in situ) PMID:23816522
- Pgk1: (TS17, RT-PCR) PMID:11461004
- Celf1: (TS17, RNA in situ) PMID:12533789
- Mid2: (TS17, RNA in situ) PMID:10400986
- Tbx3: (TS17, RNA in situ) PMID:11726608; (TS17, RNA in situ) PMID:18534921; 1 more
- Glis1: (TS17, RNA in situ) PMID:12385751
- Tgfb1 (transforming growth factor, beta 1): (TS17, RNA in situ) PMID:2015789
- Gsc: (TS17, knock-in reporter) PMID:12086465; (TS15, knock-in reporter) PMID:12086465; 2 more
- Epha3: (TS15, RNA in situ) PMID:11403717; (TS17, RNA in situ) PMID:25073978
- Sox9: (TS17, RT-PCR) PMID:36417512
- Dsc3: (TS17, RNA in situ) PMID:35831953
- Vgll2: (TS16, RNA in situ) PMID:35831953; (TS15, RNA in situ) PMID:14516696; 1 more
- Met: (TS17, immunohistochemistry) PMID:11836782
- AI606473: (TS17, RNA in situ) PMID:20016822
- Gdf11: (TS17, RNA in situ) PMID:10072786
- Plod3: (TS15, RNA in situ) PMID:16996725
- Meis2 (Meis homeobox 2): (TS17, RNA in situ) PMID:9337138
- Irx1: (TS17, RNA in situ) PMID:35831953
- Fscn1: (TS15, RNA in situ) PMID:15465486; (TS17, RNA in situ) PMID:15465486
- Grem1: (TS17, RNA in situ) PMID:12435361
- Alx1 (ALX homeobox 1): (TS17, RNA in situ) PMID:11520673
- Hgs: (TS17, RNA in situ) PMID:37573008
- Foxc2: (TS15, RNA in situ) PMID:9409679; (TS17, RNA in situ) PMID:9409679
- Six2: (TS17, RNA in situ) PMID:25889273
- Gpr50: (TS17, RNA in situ) PMID:20016822
- Gbx2: (TS15, RNA in situ) PMID:8601031
- Tcof1: (TS15, RNA in situ) PMID:9158147
- Msx2: (TS17, RNA in situ) PMID:9256341; (TS17, RNA in situ) PMID:19414008; 2 more
- Cxcl14: (TS15, RNA in situ) PMID:35831953
- Crabp1: (TS17, RNA in situ) PMID:12533789; (TS15, RNA in situ) PMID:8075432
- Tfap2b: (TS15, RNA in situ) PMID:35831953
- Dlx5: (TS17, RNA in situ) PMID:18572160; (TS17, RNA in situ) PMID:12533789; 4 more
- Gli3: (TS17, RNA in situ) PMID:33006313; (TS17, western) PMID:33006313; 1 more
- Aff2 (AF4/FMR2 family, member 2): (TS17, RNA in situ) PMID:9467002
- Lhx6: (TS17, RNA in situ) PMID:9570771
- Nucleolin: (TS18, RT-PCR) PMID:17562718; (TS18, western) PMID:17562718; 1 more
- Tmsb4x: (TS17, RT-PCR) PMID:24623079; (TS17, RT-PCR) PMID:11461004
- Bmp4: (TS15, knock-in reporter) PMID:15936012; (TS15, RNA in situ) PMID:10625557; 5 more
- Csnk1d: (TS17, RNA in situ) PMID:12533789
- Etl4: (TS17, knock-in reporter) PMID:9706697
- Ptma: (TS17, RNA in situ) PMID:7851522
- Lmo7: (TS15, RNA in situ) PMID:19035355
- Hand2: (TS17, knock-in reporter) PMID:38703044; (TS17, RNA in situ) PMID:15306564; 3 more
- Foxj3: (TS17, RNA in situ) PMID:15366017
- Pbx3: (TS15, RNA in situ) PMID:16434237
- Bin3: (TS17, RNA in situ) PMID:12533789
- Wnt7b: (TS15, RNA in situ) PMID:35831952; (TS17, RNA in situ) PMID:35831952
- Ifitm3: (TS17, RNA in situ) PMID:20016822
- Spry4: (TS17, RNA in situ) PMID:10330503; (TS17, RNA in situ) PMID:29964027; 2 more
- Fam89b: (TS17, RNA in situ) PMID:12533789
- Bmp2 (bone morphogenetic protein 2): (TS15, RNA in situ) PMID:8651889; (TS18, RNA in situ) PMID:9769173
- Pax3: (TS18, immunohistochemistry) PMID:18666806
- Dlx1: (TS18, RNA in situ) PMID:9256348; (TS17, RNA in situ) PMID:15306564
- Rarg: (TS17, RNA in situ) PMID:1966045
- Vps26b (VPS26 retromer complex component B): (TS17, RNA in situ) PMID:16190980
- Dnaja1: (TS17, RT-PCR) PMID:11461004
- Eda (ectodysplasin-A): (TS17, RNA in situ) PMID:11203701
- Pknox1: (TS17, immunohistochemistry) PMID:10381567
- Trps1 (transcriptional repressor GATA binding 1): (TS17, RNA in situ) PMID:18054290
- Pimreg (PICALM interacting mitotic regulator): (TS17, RNA in situ) PMID:19383357
- Mbnl2: (TS15, RNA in situ) PMID:12915312
- Alx4: (TS17, RNA in situ) PMID:19414008; (TS17, RNA in situ) PMID:11641221
- Gpr137: (TS17, RT-PCR) PMID:33013468
- Sorbs1: (TS17, RT-PCR) PMID:33013468
- Shh: (TS17, RT-PCR) PMID:8651887; (TS15, RNA in situ) PMID:11532916; 4 more
- Gli1: (TS18, RNA in situ) PMID:22178118; (TS15, RNA in situ) PMID:9152005
- Rpl21: (TS17, RNA in situ) PMID:20043235; (TS17, RT-PCR) PMID:11461004
- Pitx2: (TS17, RNA in situ) PMID:35831953; (TS17, RNA in situ) PMID:10625557; 2 more
- Naip1: (TS17, RNA in situ) PMID:11930148
- Dmrt2: (TS15, RNA in situ) PMID:35831953; (TS16, RNA in situ) PMID:35831953; 1 more
- Fgf10: (TS17, RNA in situ) PMID:12615071
- Hsp90aa1 (heat shock protein 90, alpha (cytosolic), class A member 1): (TS17, RT-PCR) PMID:11461004
- Tcf7: (TS17, RNA in situ) PMID:8223271; (TS17, RNA in situ) PMID:19303461; 1 more
- Ndn: (TS16, RNA in situ) PMID:14643685
- En1: (TS16, immunohistochemistry) PMID:11804784
- Bax: (TS17, RNA in situ) PMID:29775594
- Tubb5: (TS17, RNA in situ) PMID:12533789
- Zfp503: (TS17, RNA in situ) PMID:18351672
- Frzb: (TS15, RNA in situ) PMID:9671940
- Flrt2: (TS17, RNA in situ) PMID:19635589
- Fzd4: (TS15, RNA in situ) PMID:35831952
- Cul5: (TS15, knock-in reporter) PMID:30269386
- Dlx2: (TS15, RNA in situ) PMID:7893603; (TS17, RNA in situ) PMID:12435361; 1 more
- Adam12: (TS15, RNA in situ) PMID:9622634
- Dmrta2: (TS15, RNA in situ) PMID:22923088
- Wnt3: (TS15, RNA in situ) PMID:35831952; (TS17, RNA in situ) PMID:2001840; 1 more
- Nuak1 (NUAK family, SNF1-like kinase, 1): (TS15, knock-in reporter) PMID:16715502
- Fzd9: (TS15, RNA in situ) PMID:35831952
- Hexim1: (TS17, RNA in situ) PMID:15172687
- Fgf8: (TS17, RNA in situ) PMID:9847236; (TS17, RNA in situ) PMID:12971989; 10 more
- Chmp7: (TS17, RNA in situ) PMID:37573008
- Kdr: (TS17, immunohistochemistry) PMID:30793310
- Dlx6: (TS15, RNA in situ) PMID:36637912
- Gtf2ird1: (TS17, immunohistochemistry) PMID:12971990
- Capn6: (TS17, RNA in situ) PMID:17210638
- Sox10: (TS14, RNA in situ) PMID:12086465
- Pcna: (TS17, immunohistochemistry) PMID:11532916
- Hoxa2: (TS17, RT-PCR) PMID:25889273
- Dmxl1: (TS17, RNA in situ) PMID:41330162
- Fzd6: (TS15, RNA in situ) PMID:35831952; (TS17, RNA in situ) PMID:10559494; 1 more
- Wnt5a (WNT family member 5A): (TS17, RNA in situ) PMID:15306564; (TS17, RNA in situ) PMID:35831952; 2 more
- Cd44: (TS17, immunohistochemistry) PMID:7507029; (TS17, RNA in situ) PMID:9847236
- Prrx1: (TS17, RNA in situ) PMID:9876178; (TS17, RNA in situ) PMID:9882503; 2 more
- Fzd10 (frizzled class receptor 10): (TS17, RNA in situ) PMID:35831952; (TS15, RNA in situ) PMID:35831952
- Kif13a: (TS17, RNA in situ) PMID:11374900
- Trp53inp2: (TS15, RNA in situ) PMID:17238154; (TS17, RNA in situ) PMID:17238154
- Ppp1r14b (protein phosphatase 1, regulatory inhibitor subunit 14B): (TS18, immunohistochemistry) PMID:15083373
- Cct5: (TS17, RT-PCR) PMID:11461004
- Edn1: (TS15, RT-PCR) PMID:36637912
- Dlx3: (TS17, RNA in situ) PMID:25725491; (TS16, RNA in situ) PMID:7893603
- Hnrnpab: (TS17, RNA in situ) PMID:12533789
- mt-Atp6: (TS17, RT-PCR) PMID:21213027; (TS17, RT-PCR) PMID:11461004
- Myod1: (TS17, RNA in situ) PMID:11458388
- Wnt7a: (TS15, RNA in situ) PMID:35831952
- Frg1: (TS17, RT-PCR) PMID:11461004
- Hsph1: (TS15, immunohistochemistry) PMID:10378145; (TS17, immunohistochemistry) PMID:10378145
- Mmp3: (TS14, RNA in situ) PMID:9108368; (TS18, RNA in situ) PMID:9108368; 1 more
- Dlk1: (TS18, RNA in situ) PMID:24860997; (TS14, RNA in situ) PMID:24860997; 1 more
- Lef1: (TS17, RT-PCR) PMID:33013468; (TS15, RNA in situ) PMID:19303461; 1 more
- Nrp2: (TS17, RNA in situ) PMID:11231073
- Rara (retinoic acid receptor, alpha): (TS14, RNA in situ) PMID:1849812
- Nsun5: (TS15, RNA in situ) PMID:23816522
- Maged1: (TS17, RNA in situ) PMID:12533789
- Numa1 (nuclear mitotic apparatus protein 1): (TS17, RT-PCR) PMID:33013468
- Vps37a: (TS17, RNA in situ) PMID:37573008
- Pdgfa: (TS17, RNA in situ) PMID:1451656
- Gpx4 (glutathione peroxidase 4): (TS15, RNA in situ) PMID:16458079
- Trappc1 (trafficking protein particle complex 1): (TS17, RT-PCR) PMID:11461004
- Mmp9: (TS16, RNA in situ) PMID:9108368; (TS18, RNA in situ) PMID:9108368
- Gja1: (TS17, RNA in situ) PMID:14729836; (TS15, RNA in situ) PMID:14729836
- Wnt6: (TS17, RNA in situ) PMID:35831952; (TS15, RNA in situ) PMID:35831952
- Fgfr3: (TS15, RT-PCR) PMID:42082091; (TS17, RT-PCR) PMID:42082091
- Bak1: (TS17, RNA in situ) PMID:29775594
- Msx1os: (TS17, RNA in situ) PMID:16157866
- Fzd7: (TS15, RNA in situ) PMID:35831952; (TS17, RNA in situ) PMID:35831952
- Sox2: (TS15, RNA in situ) PMID:35831953; (TS16, RNA in situ) PMID:35831953; 2 more
- Kazald1: (TS15, RNA in situ) PMID:39716593
- Ist1: (TS17, RNA in situ) PMID:37573008

Further genes annotated to more specific terms (66):
- Lmo4 (LIM domain only 4)
- Plagl1 (pleiomorphic adenoma gene-like 1)
- Fgf9 (fibroblast growth factor 9)
- Crabp2 (cellular retinoic acid binding protein II)
- Tfap2c (transcription factor AP-2, gamma)
- Elk3 (ETS transcription factor ELK3)
- Stra6 (stimulated by retinoic acid gene 6)
- Lrrfip2 (leucine rich repeat (in FLII) interacting protein 2)
- Mylpf (myosin light chain, phosphorylatable, fast skeletal muscle)
- Sp5 (trans-acting transcription factor 5)
- Notch1 (notch 1)
- Yap1 (yes-associated protein 1)
- Pbx1 (pre B cell leukemia homeobox 1)
- Cd248 (CD248 antigen, endosialin)
- Myog (myogenin)
- Mecom (MDS1 and EVI1 complex locus)
- Ets1 (Ets proto-oncogene 1, transcription factor)
- Prdm1 (PR domain containing 1, with ZNF domain)
- Map3k5 (mitogen-activated protein kinase kinase kinase 5)
- Nbl1 (NBL1, DAN family BMP antagonist)
- Dkk1 (dickkopf WNT signaling pathway inhibitor 1)
- Smarcad1 (SNF2 related chromatin remodeling ATPase with DExD box 1)
- Cdh11 (cadherin 11)
- Smad1 (SMAD family member 1)
- Spry1 (sprouty RTK signaling antagonist 1)
- Tbx1 (T-box 1)
- Itgb5 (integrin beta 5)
- Fgf4 (fibroblast growth factor 4)
- Tbx22 (T-box 22)
- Dkk3 (dickkopf WNT signaling pathway inhibitor 3)
- Adamts9 (ADAM metallopeptidase with thrombospondin type 1 motif 9)
- Notch2 (notch 2)
- Smad9 (SMAD family member 9)
- Rspo2 (R-spondin 2)
- Esrp1 (epithelial splicing regulatory protein 1)
- Cdh6 (cadherin 6)
- Irf6 (interferon regulatory factor 6)
- Tor1aip2 (torsin A interacting protein 2)
- Tcf21 (transcription factor 21)
- Tlx1 (T cell leukemia, homeobox 1)
- Gabrp (gamma-aminobutyric acid type A receptor subunit pi)
- Chrd (chordin)
- Mta1 (metastasis associated 1)
- Foxd1 (forkhead box D1)
- Axin2 (axin 2)
- Daam2 (dishevelled associated activator of morphogenesis 2)
- Daam1 (dishevelled associated activator of morphogenesis 1)
- Myh6 (myosin, heavy polypeptide 6, cardiac muscle, alpha)
- Foxc1 (forkhead box C1)
- Rbp1 (retinol binding protein 1, cellular)
- Hoxa3 (homeobox A3)
- Rtl3 (retrotransposon Gag like 3)
- Gata3 (GATA binding protein 3)
- Sulf2 (sulfatase 2)
- Maf (MAF bZIP transcription factor)
- Sema3a (sema domain, immunoglobulin domain (Ig), short basic domain, secreted, (semaphorin) 3A)
- Chst15 (carbohydrate sulfotransferase 15)
- Tshz1 (teashirt zinc finger family member 1)
- Dkk2 (dickkopf WNT signaling pathway inhibitor 2)
- Snai2 (snail family zinc finger 2)
- Cldn6 (claudin 6)
- Col3a1 (collagen, type III, alpha 1)
- Foxf2 (forkhead box F2)
- Smad5 (SMAD family member 5)
- Sulf1 (sulfatase 1)
- Nog (noggin)

Structure: 1st branchial arch mandibular component
Identifier: EMAPA:16382
Parent terms: part of 1st branchial arch
Child terms with annotated genes: 1st branchial arch mandibular component ectoderm (54); 1st branchial arch mandibular component endoderm (13); 1st branchial arch mandibular component mesenchyme (108)
